Organism: Homo sapiens
Source: Gene Ontology annotations
Aspect: cellular component
Evidence codes: IBA biological aspect of ancestor; IDA direct assay; IEA electronic annotation; IMP mutant phenotype; IPI physical interaction

Genes annotated directly (8):
- BBIP1: part of, IDA PMID:19081074; IPI PMID:19081074; IEA; IBA
- BBS1 (Bardet-Biedl syndrome 1): part of, IDA PMID:17574030; IPI PMID:19081074; IDA PMID:20080638; IDA PMID:24550735; 2 more
- BBS2 (Bardet-Biedl syndrome 2): part of, IDA PMID:17574030; IPI PMID:19081074; IMP PMID:19150989; IDA PMID:24550735; 2 more
- BBS4 (Bardet-Biedl syndrome 4): part of, IDA PMID:17574030; IPI PMID:19081074; IDA PMID:20080638; IDA PMID:24550735; 1 more
- BBS5 (Bardet-Biedl syndrome 5): part of, IDA PMID:17574030; IPI PMID:19081074; IDA PMID:20080638; IDA PMID:24550735; 2 more
- BBS7 (Bardet-Biedl syndrome 7): part of, IDA PMID:17574030; IPI PMID:19081074; IDA PMID:20080638; IDA PMID:24550735; 2 more
- BBS9 (Bardet-Biedl syndrome 9): part of, IDA PMID:17574030; IPI PMID:19081074; IDA PMID:20080638; IDA PMID:24550735; 2 more
- TTC8 (tetratricopeptide repeat domain 8): part of, IDA PMID:17574030; IPI PMID:19081074; IDA PMID:20080638; IDA PMID:24550735; 2 more

GO term: BBSome
A ciliary protein complex involved in cilium biogenesis. It consists of at least seven Bardet-Biedl syndrome (BBS) proteins and BBIP10. It moves in association with IFT trains through cilia (likely as an IFT-A/B adaptor or cargo), and is required for the integrity of IFT-A and IFT-B.
Identifier: GO:0034464
Synonyms: Bardet-Biedl syndrome complex
Parent terms: is a protein-containing complex; part of cilium
